GO term: positive regulation of monocyte differentiation
Species: Sus scrofa
Database: Gene Ontology annotations
Description: Any process that activates or increases the frequency, rate or extent of monocyte differentiation.
Identifier: GO:0045657
Synonyms: up regulation of monocyte differentiation; up-regulation of monocyte differentiation; upregulation of monocyte differentiation
Parent terms: is a positive regulation of myeloid leukocyte differentiation; is a regulation of monocyte differentiation
Regulates: positively regulates monocyte differentiation
Aspect: biological process
Evidence codes: IBA biological aspect of ancestor; IEA electronic annotation

Genes annotated directly (1):
- IL34 (interleukin 34): involved in, IBA; IEA

Genes annotated directly: involved in, IEA (5):
CD74, DCSTAMP, FES, CD4, CTNNBIP1
